# SLC12A9

Organism: Homo sapiens
Source: miEAA, NPInter precursor

microRNAs (2):
- hsa-mir-6838
- hsa-mir-107
